Gene set: cell differentiation involved in embryonic placenta development
Species: Homo sapiens
Database: Harmonizome dataset GO Biological Process Annotations
Description: The process in which a relatively unspecialized cell acquires specialized features of the embryonic placenta. (Gene Ontology, GO_0060706)
Link: http://amigo.geneontology.org/amigo/term/GO:0060706
Set type: biological process
Association: gene-biological process associations from curated gene annotations
Measurement: association by literature curation

Genes (24):
AKT1, ASCL2, CASP8, E2F7, E2F8, EOMES, ERF, FZD5, GCM1, GJB5, HAND1, KRT19, KRT8, LIF, MDFI, NR2F2, PLG, PLK4, PRDM1, SENP2, SNAI1, SOCS3, STK3, STK4
